GO term: nucleoside diphosphate kinase activity
Species: Danio rerio
Database: Gene Ontology annotations
Description: Catalysis of the reaction: ATP + nucleoside diphosphate = ADP + nucleoside triphosphate.
Identifier: GO:0004550
Synonyms: nucleoside-diphosphate kinase activity
Parent terms: is a phosphotransferase activity, phosphate group as acceptor; is a nucleobase-containing compound kinase activity
Aspect: molecular function
Evidence codes: IBA biological aspect of ancestor; IEA electronic annotation; IMP mutant phenotype; ISS sequence or structural similarity

Genes annotated directly (9):
- ak5 (adenylate kinase 5): enables, IEA; IBA
- ak7a (adenylate kinase 7a): enables, IBA
- ak7b (adenylate kinase 7b): enables, IBA
- ak8 (adenylate kinase 8): enables, IEA; ISS
- cmpk1 (cytidine/uridine monophosphate kinase 1): enables, IEA; ISS
- cmpk2 (cytidine/uridine monophosphate kinase 2): enables, IEA; IBA
- nme2b.1 (NME/NM23 nucleoside diphosphate kinase 2b, tandem duplicate 1): enables, IMP PMID:19805292; IEA
- nme3 (NME/NM23 nucleoside diphosphate kinase 3): enables, IEA; ISS; ISS (has input dTDP(3-); has output dTTP(4-))
- nme6 (NME/NM23 nucleoside diphosphate kinase 6): enables, IEA; IBA

Genes annotated directly: enables, IEA (5):
ak1, nme9, nme2a, nme4, nme7

Shown not to apply (1):
- nme5 (NME/NM23 family member 5): enables, ISS
